# CXXC1 (CXXC finger protein 1)

Organism: Homo sapiens
Source: ChEA3 tissue library, adipose
Content: genes co-expressed with the factor in samples of this tissue

Co-expressed genes (300):
IRF3, ZNF444, PTOV1, YJU2B, ARHGAP33, RHOT2, CCDC9, DCAF15, SH3GLB2, RHPN1, SNRNP70, HDAC10, SCNN1D, SRRT, STARD3, LMF2, CARD10, CHRD, PPOX, CPSF1, ARHGEF1, DENND6B, CRIP2, TRMT2A, CLASRP,
INPP5E, TCIRG1, UCKL1, INTS11, SGSM3, TSC2, NPEPL1, OTUD5, CCDC61, TMEM259, PLA2G4B, CHTF18, ZNF692, WBP2, GIGYF1, LRCH4, YJEFN3, IFFO1, TCEA2, MUS81, ZMIZ2, KIFC2, AKAP17A, GDI1, EML3,
CENPT, TUBGCP6, PRR14, MAP3K11, TAF1C, SLC35H1, TYK2, QTRT1, FHIP2B, MBD6, PPP1R12C, CDK10, SH2B1, GSDMD, ENKD1, TAOK2, INO80E, SPSB3, TBC1D17, TUT1, TRIP10, EXD3, CLK2, ENGASE, GRIPAP1,
ZDHHC1, TRMT1, ARRDC1, LZTR1, ARHGEF17, TBKBP1, NPDC1, HSF4, FBXL6, DNM2, CNOT3, RANBP3, STK11IP, CDH24, NOXA1, DUS1L, ZNF775, MAPK8IP3, GIT1, SLC12A9, PKN3, AGAP3, SPOUT1, GGA1, ADAM15,
NDOR1, RHBDF1, MED24, INPPL1, BAIAP2L2, PHF1, GNB2, CCDC120, RAB11B, EGFL7, ULK3, PPIL2, TMEM175, P4HTM, CDK11A, SAXO4, ARAF, CROCC, TEPSIN, ZNF76, TLE5, HDAC7, CIZ1, RUSC1, EPN1,
LRSAM1, MIR1199, FBRSL1, ULK1, CEP131, CAPN10, MINK1, AKAP8L, HMG20B, MIB2, SIGIRR, GGA3, TELO2, RAB3IL1, PNKP, CDC37, HIP1R, TAB1, KANK3, ZNF276, ZNF213, CRACR2B, KAT2A, RP11-5A19.5, ZNF316,
SAP25, ZNF467, APBB3, NELFB, PRKRIP1, RNF31, GPS1, SIPA1, SAFB2, PHETA1, FAM193B, GAK, GRK2, UPF1, POLR2H, RNPEPL1, MAP3K6, ALDH16A1, EPOR, ZDHHC8, TNFRSF14, ATG4B, PRPF40B, CPLX1, CCDC159,
CHERP, LEMD2, CAMTA2, NUP62, NOC4L, PELP1, ZFTRAF1, SIN3B, MEN1, PCED1A, EBF4, SUGP1, SAFB, DAZAP1, NISCH, FUZ, MAP7D1, SNAPC4, TNFRSF25, FBRS, SHKBP1, RBM10, RAD9A, SDR39U1, TFEB,
TNK2, ZNF513, POLL, LENG8, PIDD1, ATP13A2, CCDC124, FLYWCH1, AC138969.4, LGI4, BRAT1, MTMR9LP, CCDC154, LCAT, CORO1B, RALY, ZBTB17, XRCC3, SF3A2, PFKL, PCGF2, VPS28, WASH3P, KLHL17, ZSCAN18,
REM1, WASH2P, FRS3, ACD, LTBP3, STX4, COL18A1, SYVN1, CCS, PPM1F, CD81, TCF25, WASH6P, JUP, FN3K, RFNG, MED15, TRIM47, PAF1, DPH7, HGS, IDUA, SGTA, MAN2C1, DMPK,
MBD1, RTKN, CSNK1D, HYAL2, MZF1, BCAM, KSR1, RP13-104F24.3, DNM1, ZC3H18, ACTR1B, ATP13A1, ARHGAP4, MYO15B, AC255361.1, CORO7, LSR, ATF6B, FZR1, ZNF707, CDK11B, RABL6, MAP3K10, PLA2G6, SMPD4,
LPCAT4, SIRT7, ATN1, UBA1, PARP10, SORBS3, RFX1, PACS2, SHC2, RNF167, RBM42, ABHD17A, ABTB1, ATP6V0C, SLC75A1, PYCR2, PITPNM2, FBF1, TOR2A, MTA1, EGFL8, GET4, LIMS2, NCAPH2, POLM
